basal ganglia calcification
Homo sapiens, Harmonizome dataset HPO Gene-Disease Associations

A basal ganglia disease characterized by the presence of abnormal calcium deposits of unknown cause in the brain; has symptom dementia, psychosis, mood swings and loss of acquired motor skills. (Human Disease Ontology, DOID_0060230)

Link: http://compbio.charite.de/hpoweb/showterm?id=HP:0002135
Set type: phenotype
Association: gene-phenotype associations by mapping disease genes to disease phenotypes
Measurement: association by data aggregation

Genes (20):
ERCC8, PDGFB, TREX1, PSMB8, ERCC6, ERCC3, GNAS, PDGFRB, CA2, CASR, RNASEH2B, SAMHD1, IFIH1, TREM2, CYP2U1, TYROBP, SLC20A2, FAM111A, GJA1, SLC46A1
